# positive regulation of axon extension involved in axon guidance

Organism: Caenorhabditis elegans
Source: Gene Ontology annotations
Aspect: biological process
Evidence codes: IGI genetic interaction; IMP mutant phenotype

Any process that activates, maintains or increases the frequency, rate or extent of axon extension involved in axon guidance.

Genes annotated directly (2):
- rig-6 (Contactin rig-6): involved in, IGI with unc-53 PMID:23123963; IMP PMID:23123963
- unc-53 (Adapter protein unc-53;Calponin-homology (CH) domain-containing protein): involved in, IGI with rig-6 PMID:23123963; IMP PMID:23123963

Identifier: GO:0048842
Synonyms: up regulation of axon extension involved in axon guidance; up-regulation of axon extension involved in axon guidance; upregulation of axon extension involved in axon guidance
Parent terms: is a positive regulation of axon extension; is a regulation of axon extension involved in axon guidance; is a positive regulation of chemotaxis
Regulates: positively regulates axon extension involved in axon guidance
